Kinase: DYRK4 (dual specificity tyrosine phosphorylation regulated kinase 4)
Species: Homo sapiens
Database: KEA3, The Kinase Library library
Content: substrates predicted from peptide-array kinase motifs

Predicted substrates (657):
ABLIM1, ABLIM2, ABLIM3, ACIN1, ACSS2, ACVR2A, ADAT3, ADD1, ADD3, ADRB1, AFF2, AGGF1, AHDC1, AIDA, AKAP17A, AKT1S1, ALS2, AMOTL2, AMPH, AMT, ANAPC1, ANAPC2, ANK1, ANKRD11, ANKRD17,
ANKRD34A, ANKS4B, ANKZF1, APBA1, AQP5, ARHGAP23, ARHGAP35, ARHGAP45, ARHGAP9, ARHGEF1, ARHGEF18, ARHGEF37, ARHGEF40, ARID1A, ARID1B, ARID5B, ARL6IP6, ARMCX6, ASAP3, ASCL2, ASH1L, ASPSCR1, ATG2B, ATN1, ATP13A1,
AUTS2, BAG6, BAHCC1, BAHD1, BAIAP2L2, BAIAP3, BAP1, BAZ1A, BAZ2A, BCAS3, BCL2L12, BCL3, BCL7C, BCLAF1, BEGAIN, BHLHE40, BICD2, BICRA, BLNK, BPTF, BRAP, BRF2, BRPF3, BRSK1, BRSK2,
BTBD10, BTBD7, BUD13, C2CD3, CADPS, CADPS2, CAMSAP2, CAMSAP3, CASKIN1, CASS4, CAVIN1, CBL, CBX6, CCAR2, CCDC149, CCDC61, CCDC74A, CCDC74B, CCDC85A, CCDC86, CCDC9, CCDC9B, CCNE1, CCNF, CCNO,
CCSAP, CDC23, CDC42EP1, CDC42EP4, CDCA5, CDK12, CDK13, CDKL5, CENPA, CENPI, CENPT, CEP170B, CEP350, CEP78, CEP89, CHAMP1, CHD1L, CHD7, CHD8, CHD9, CHERP, CIC, CLASRP, CLIP1, CLK3,
CNOT12, CNTLN, COASY, COBL, COL14A1, COL17A1, COL4A2, COPRS, CPEB4, CRACD, CRACDL, CREB3L2, CREBZF, CROCC, CRYBG1, CTAG2, CWC22, CXCL16, CYS1, DAB2IP, DBN1, DCHS1, DCLK2, DCP1A, DDX1,
DDX54, DERPC, DESI1, DGKQ, DGKZ, DISP2, DLG2, DNAAF2, DNM1, DNM3, DOCK6, DPPA4, DRD4, DTX3L, DUSP28, E2F4, EIF2S1, EIF4ENIF1, ELF1, ELK3, EMD, EMSY, ENOX1, ENOX2, EOMES,
EPB41L1, EPB41L4A, EPC1, EPHA2, EPN3, EPS8L1, EPS8L3, ESAM, ETV6, EXO1, EXPH5, EZHIP, FAAP100, FAF1, FAM110A, FAM117B, FAM161A, FAM178B, FAM53C, FBXO46, FHDC1, FHIP1B, FHOD1, FILIP1, FILIP1L,
FIP1L1, FKBP15, FLCN, FMNL1, FNBP4, FOSL2, FOXL2, FOXM1, GAS2L1, GATAD2A, GATAD2B, GCSAM, GFI1, GFPT1, GFPT2, GIGYF1, GIGYF2, GLI2, GNAS, GPRIN1, GPSM3, GRAMD1B, GRM5, HDAC4, HDAC5,
HDAC9, HELZ, HERC2, HEYL, HIC1, HIRIP3, HIVEP2, HNRNPU, HNRNPUL1, HNRNPUL2, HOXD9, HR, HSF1, HUWE1, ICE1, IFIH1, IFNAR2, IL32, INO80B, INO80C, INPP5E, IPCEF1, IRAK1, IRAK3, IRF2BP1,
IRF2BP2, IRF2BPL, ITPKA, ITPKB, ITPRIPL2, KANK3, KANSL1, KANSL3, KAT5, KATNA1, KBTBD11, KCTD2, KDF1, KDM2B, KHNYN, KIAA1217, KIF19, KIF1A, KIF1B, KIF1C, KIF26A, KIF7, KLF11, KLF3, KMT2B,
KMT2C, KMT2D, LARP1, LARP1B, LCA5, LCP2, LHX2, LILRB3, LIN37, LMOD2, LRBA, LRP5, LRP6, LRRC1, LSM11, LSP1, LTBP4, MAGIX, MAP1A, MAP1S, MAP2, MAP3K1, MAP3K11, MAP3K21, MAP7,
MAP7D1, MAP7D3, MAST2, MAST3, MAST4, MATR3, MBD6, MED12, MED12L, MED13, MEF2A, MEF2C, MEF2D, METTL14, MICAL3, MICALL2, MIDEAS, MIER1, MINDY4, MKI67, MLLT6, MLXIPL, MNAT1, MNX1, MOCOS,
MON1A, MORC2, MPLKIP, MSANTD2, MSL1, MSL3, MTCL1, MTCL2, MTHFR, MTMR4, MTSS2, MTX1, MYBPC2, MYCBP2, MYLK2, MYO16, MYPN, MYSM1, MYT1, MZF1, NAB2, NAIP, NAPRT, NBR1, NCF2,
NCKAP5L, NCOR2, NEIL1, NEURL4, NFATC3, NFATC4, NHSL1, NHSL3, NIBAN2, NIBAN3, NIPBL, NISCH, NKD1, NLGN2, NOTO, NPLOC4, NR1D1, NUP93, OBSCN, OCIAD1, OGFRL1, OTUD1, OTUD5, PABIR1, PAGR1,
PAK4, PALD1, PALLD, PALM3, PAN3, PARD3B, PBRM1, PCDH1, PCDH17, PCM1, PCNX3, PDE3B, PDHX, PDLIM2, PDS5B, PELP1, PER1, PHLDB1, PHLPP1, PHRF1, PIP4P1, PITPNM1, PKD2, PKP4, PLEKHA4,
PLEKHA5, PLEKHG2, PLEKHG5, PLEKHG6, PLEKHN1, PLK4, PML, PNISR, POLM, PPFIBP2, PPIL6, PPIP5K2, PPM1J, PPP1R10, PPP1R13L, PPP1R18, PPP1R1A, PPP1R1B, PPP1R1C, PPP1R35, PPP2R3A, PPP6R2, PRAG1, PRDM1, PRDM15,
PRKAG2, PROB1, PRP4K, PRR12, PRR36, PRRC2A, PRRT3, PRRT4, PSD2, PSD4, PTCH1, PTDSS2, RABGAP1L, RAD23A, RAD54L2, RALY, RASIP1, RASL11A, RBM10, RBM12B, RBM15, RBM17, RBM20, RBM8A, RECQL4,
RECQL5, RELB, REM2, RENBP, RERE, REV3L, REXO1, RFTN1, RIF1, RIMBP2, RIMS2, RIPOR1, RLF, RLIM, RNASEH2A, RNPC3, RNPS1, ROBO1, RPS6KA4, RPUSD1, RRAS2, RSPH3, RSRC2, RTCB, SAC3D1,
SACK1H, SAP30BP, SCAF1, SCAF11, SCAP, SCARF2, SCRIB, SCX, SEC24B, SELENON, SEMA3F, SEMA4C, SEMA6B, SEPTIN5, SETD1A, SETD2, SF1, SGIP1, SH2B2, SH2B3, SH3KBP1, SHANK1, SHANK2, SHANK3, SHB,
SHISA9, SHKBP1, SHROOM2, SHROOM3, SHTN1, SIK1, SIPA1, SIPA1L3, SIRT6, SLC12A5, SLC38A12, SLX4, SMAD9, SMARCAD1, SMARCC2, SMC4, SNAI1, SND1, SNPH, SNRNP70, SNTA1, SNX11, SOBP, SOX15, SOX18,
SOX5, SP9, SPECC1L, SPEG, SPEN, SPINDOC, SPOP, SPTBN1, SQSTM1, SRRM1, SRRM2, SRSF2, SRSF6, SRSF8, SSH2, STIM1, STX4, SUDS3, SUPT6H, SYN1, SYNE1, SYNM, SYNPO, SYNPO2, SYNPO2L,
SYT17, SYTL1, TAF3, TAF9, TAGAP, TAL1, TANC1, TASOR2, TBC1D10B, TBC1D17, TBC1D9, TBKBP1, TBX18, TBX21, TCF3, TEP1, TGIF1, THRAP3, TIGD5, TJAP1, TJP1, TJP2, TLE2, TLK1, TMEM201,
TMIGD2, TNK2, TNRC18, TNRC6B, TOMM70, TP53BP2, TPRN, TRA2A, TRA2B, TRAPPC12, TRIM11, TRIM36, TROAP, TRRAP, TSC22D4, TSHZ2, TSPOAP1, TSTD2, TTC9, TTN, TXNRD3, UBA6, UBAC1, UBAP2L, UBR5,
ULK1, UNC13B, UNG, UNKL, USB1, USP11, USP20, USP30, USP36, USP8, VPS35, WAPL, WDR4, WDR44, WDR7, WIPF1, WRAP53, WTIP, XIRP2, YJU2B, YRDC, YTHDC1, YTHDC2, ZBED4, ZBTB42,
ZC3H12A, ZC3H12C, ZC3H12D, ZC3H13, ZC3H3, ZC3H4, ZC3H7B, ZDHHC18, ZDHHC5, ZFHX3, ZFP36, ZFP91, ZFPM1, ZMYM2, ZMYM3, ZNF142, ZNF212, ZNF318, ZNF408, ZNF497, ZNF513, ZNF574, ZNF609, ZNF628, ZNF638,
ZNF740, ZNF750, ZNF777, ZRANB1, ZRSR2, ZSCAN29, ZZZ3
